# short metacarpal bones

Organism: Mus musculus
Source: Mouse Genome Informatics, Mammalian Phenotype annotations of single-gene genotypes

reduced length of the five bones of the forepaws that articulate proximally with the carpal bones and distally with the phalanges

Genes whose perturbation gives this phenotype (14):
- Bmpr1b (bone morphogenetic protein receptor, type 1B): Bmpr1b<tm1Kml>/Bmpr1b<tm1Kml> PMID:10631182
- Gdf5 (growth differentiation factor 5): Gdf5<bp-3J>/Gdf5<bp-3J> PMID:8145850; Gdf5<bp-J>/Gdf5<bp-J> PMID:10631182; Gdf5<bp-4J>/Gdf5<bp-4J>
- Shh (sonic hedgehog signaling molecule): Shh<Dsh>/Shh<+> PMID:15841179
- Hoxd12 (homeobox D12): Hoxd12<tm1Mrc>/Hoxd12<tm1Mrc> PMID:8620844
- Hoxd13 (homeobox D13): Hoxd13<tm1Ddu>/Hoxd13<tm1Ddu> PMID:8106170; Hoxd13<tm1Mrc>/Hoxd13<tm1Mrc> PMID:8620844; Hoxd13<spdh>/Hoxd13<spdh> PMID:9580668
- Hoxd11 (homeobox D11): Hoxd11<tm1Ipc>/Hoxd11<tm1Ipc> PMID:7816839
- Gas1 (growth arrest specific 1): Gas1<tm1Fan>/Gas1<tm1Fan> PMID:12399319
- Pth (parathyroid hormone): Pth<tm1Dgo>/Pth<tm1Dgo> PMID:11994406
- Sfrp2 (secreted frizzled-related protein 2): Sfrp2<tm1.1Brle>/Sfrp2<tm1.1Brle> PMID:18446812
- Adamts17 (ADAM metallopeptidase with thrombospondin type 1 motif 17): Adamts17<tm1.2Taks>/Adamts17<tm1.2Taks> PMID:31201465
- Evx2 (even-skipped homeobox 2): Evx2<tm1Ddu>/Evx2<tm1Ddu> PMID:8978698
- Fbn1 (fibrillin 1): Fbn1<tm3.2Lysa>/Fbn1<tm3.2Lysa> PMID:22242013; Fbn1<tm3.2Lysa>/Fbn1<+> PMID:22242013
- Tbx15 (T-box 15): Tbx15<tm1Akis>/Tbx15<tm1Akis> PMID:15652702
- Ror2 (receptor tyrosine kinase-like orphan receptor 2): Ror2<tm1Ymi>/Ror2<tm1Ymi> PMID:14745966; Ror2<tm1Anec>/Ror2<tm1Anec> PMID:18353862

Identifier: MP:0004634
Synonyms: reduced length of metacarpal bones
Parent terms: is a abnormal metacarpal bone morphology; is a decreased length of long bones
